Disease: adult-onset myofibrillar myopathy 2A
Species: Xenopus tropicalis
Database: Alliance of Genome Resources disease annotations
Description: A myofibrillar myopathy that has material basis in heterozygous mutation in the alpha-B-crystallin gene on chromosome 11q23.
Identifier: DOID:0080093
Synonyms: alpha-B crystallinopathy; cardioskeletal myopathy, desmin-related, with cataract; desmin-related myopathy, associated with mutation in the CRYAB gene; MFM2; myofibrillar myopathy 2; myofibrillar myopathy, alpha-B crystallin-related
Parent terms: is a cardiomyopathy; is a autosomal dominant disease; is a myofibrillar myopathy; is a cataract
Evidence codes: IEA electronic annotation

Associated genes (6):
- cryaa (crystallin alpha A): implicated via orthology, IEA based on l(2)efl (Dme)
- cryab (crystallin alpha B): implicated via orthology, IEA based on CRYAB (Hsa), Cryab (Mmu), l(2)efl (Dme)
- hspb1 (heat shock protein family B (small) member 1): implicated via orthology, IEA based on l(2)efl (Dme)
- hspb2 (heat shock protein family B (small) member 2): implicated via orthology, IEA based on l(2)efl (Dme)
- hspb6 (heat shock protein family B (small) member 6): implicated via orthology, IEA based on l(2)efl (Dme)
- hspb8 (heat shock protein family B (small) member 8): implicated via orthology, IEA based on l(2)efl (Dme)
